# Rapidly progressive glomerulonephritis

Organism: Homo sapiens
Source: DisGeNET, all sources
Class: Disease or Syndrome

Score below 0.1, mostly text-mined (19):
- COL4A3 (collagen type IV alpha 3 chain)
- MPO (myeloperoxidase)
- ABO (ABO, alpha 1-3-N-acetylgalactosaminyltransferase and alpha 1-3-galactosyltransferase)
- HBEGF (heparin binding EGF like growth factor)
- EGF (epidermal growth factor)
- EGFR (epidermal growth factor receptor)
- ELAVL2 (ELAV like RNA binding protein 2)
- FCGR2B (Fc gamma receptor IIb)
- CFH (complement factor H)
- ICAM1 (intercellular adhesion molecule 1)
- BCAM (basal cell adhesion molecule (Lutheran blood group))
- MAP3K5 (mitogen-activated protein kinase kinase kinase 5)
- CFP (complement factor properdin)
- RPS19 (ribosomal protein S19)
- VCAM1 (vascular cell adhesion molecule 1)
- VHL (von Hippel-Lindau tumor suppressor)
- KLF4 (KLF transcription factor 4)
- PYCARD (PYD and CARD domain containing)
- WG (Wegener granulomatosis)

UMLS: C0221239
